# nonribosomal peptide biosynthetic process

Organism: Homo sapiens
Source: Harmonizome dataset GO Biological Process Annotations 2023
Set type: biological process
Association: gene-biological process associations from curated gene annotations
Measurement: association by literature curation

The biosynthetic process in which peptide bond formation occurs in the absence of the translational machinery. Examples include the synthesis of antibiotic peptides, and glutathione. (Gene Ontology, GO_0019184)

Genes (8):
- GGT1 (gamma-glutamyltransferase 1)
- HAGH (hydroxyacylglutathione hydrolase)
- BDH2 (3-hydroxybutyrate dehydrogenase 2)
- GCLC (glutamate-cysteine ligase catalytic subunit)
- CHAC2 (ChaC glutathione specific gamma-glutamylcyclotransferase 2)
- CHAC1 (ChaC glutathione specific gamma-glutamylcyclotransferase 1)
- GCLM (glutamate-cysteine ligase modifier subunit)
- MGST2 (microsomal glutathione S-transferase 2)

Link: http://amigo.geneontology.org/amigo/term/GO_0019184
